Organism: Rattus norvegicus
Source: miEAA, GO Annotations indirect mature

microRNAs (4):
- rno-miR-1-3p
- rno-miR-320-3p
- rno-miR-206-3p
- rno-miR-290

microRNA set: response to epidermal growth factor (GO:0070849)
